Relations of Homo sapiens SPATA31A3 in curated interaction databases, through Pathway Commons

SPATA31A3 interacts with RELA (BioGRID) [PMID 25331947].